Gene set: One Carbon Metabolism(Mus musculus)
Species: Mus musculus (genes given as human orthologs)
Database: Harmonizome dataset WikiPathways Pathways 2014
Link: http://www.wikipathways.org/instance/WP435_r71889
Set type: pathway

Genes (28):
AHCY, AHCYL2, ALDH1L1, AMT, ATIC, BHMT, DHFR, DNMT1, DNMT3A, DNMT3B, EHMT1, EHMT2, FTCD, GART, MAT1A, MAT2B, MTFMT, MTHFD1, MTHFD1L, MTHFD2, MTHFR, MTHFS, MTR, MTRR, SHMT1,
SHMT2, TCN2, TYMS
